Gene set: embryonic digestive tract development (GO:0048566)
Species: Danio rerio
Database: FishEnrichr library GO Biological Process GeneRIF
Set type: genes linked to the term through PubMed papers that mention both

Genes (12):
wnt4, pitx2, nkx2-5, foxi1, ezh2, tnfa, mtch2, mecp2, osbpl2a, aqp8a.1, osbpl2b, 192346
